HS-2012
Homo sapiens, DSigDB

Evidence: text mining of abstracts

Genes named with it (14):
- ACKR5 (atypical chemokine receptor 5): PMID 21284481, 21284481, 22013105, 20923958, 20923958
- ALB (albumin): PMID 24497624, 22687869, 20887299, 24503632, 21651446, 21225019
- BID (BH3 interacting domain death agonist): PMID 23981106, 23799930, 20109208, 22085180, 22321776, 21892855
- CASP3 (caspase 3): PMID 24586099, 23262664, 23982489, 21669040, 22542771
- DPP4 (dipeptidyl peptidase 4): PMID 23946675, 24322742, 21324812, 23859463, 22724475, 22724475
- GCG (glucagon): PMID 24384551, 22222610, 20133507, 22236356, 22236356, 23020934
- GIP (gastric inhibitory polypeptide): PMID 20206729, 23125920, 24442463, 23859463, 23939544, 21966329
- GLP1R (glucagon like peptide 1 receptor): PMID 20536293, 21584276, 20452329, 23431766, 20167189, 22443463
- HBB (hemoglobin subunit beta): PMID 20464538, 21751893, 23225378, 22982784, 22085180, 21856595
- INS (insulin): PMID 24007229, 21410858, 21818998, 23874113, 22464691, 23673158
- LNPEP (leucyl and cystinyl aminopeptidase): PMID 24039406, 23141817, 22683137, 24167604, 22669803, 20609969
- PHETA1 (PH domain containing endocytic trafficking adaptor 1): PMID 19703814, 22836857, 21487080, 21324812, 23163898, 22589391
- PNPLA3 (patatin like domain 3, 1-acylglycerol-3-phosphate O-acyltransferase): PMID 20447851, 20424219, 24402015, 21645507, 21660077, 24272885
- TCP1 (t-complex 1): PMID 23721442, 23483881, 22693487, 22819704, 22234463, 23471186
